YARS2
Homo sapiens, Enrichr library BioPlex 2017

Set type: proteins that physically interact with the named protein or belong to its complex
Resource: http://bioplex.hms.harvard.edu/

Genes (27):
UQCC2 HNRNPDL KLHL2 HSPD1 MRM1 RBMX ATP5F1D HNRNPA1 ZC3H3 TMEM184A APOBEC3D RPUSD3 CIRBP DDX28 UQCC1 TRUB2 RBM3 RBM42 NXF1 LYRM2 CDC20 MRPL39 FASTKD2 MRPL4 ZNF324B
MRPL12 HNRNPK
